GO term: Toll-like receptor binding
Species: Drosophila melanogaster
Database: Gene Ontology annotations
Description: Binding to a Toll-like protein, a pattern recognition receptor that binds pattern motifs from a variety of microbial sources to initiate an innate immune response.
Identifier: GO:0035325
Synonyms: TLR binding
Parent terms: is a signaling receptor binding
Aspect: molecular function
Evidence codes: IBA biological aspect of ancestor

Genes annotated directly (1):
- Myd88 (Myd88): enables, IBA
